Relations of Homo sapiens KLK15 in curated interaction databases, through Pathway Commons

KLK15 interacts with ABCF3 (BioGRID) [PMID 33961781]; ABHD12 (BioGRID) [PMID 33961781]; ABHD3 (BioGRID) [PMID 26186194, 33961781]; ADAM19 (BioGRID) [PMID 33961781]; ADAM21 (BioGRID) [PMID 33961781]; ADAM9 (BioGRID) [PMID 33961781]; ADGRG1 (BioGRID) [PMID 33961781]; ADPGK (BioGRID) [PMID 33961781]; AGPAT1 (BioGRID) [PMID 33961781]; ANKLE2 (BioGRID) [PMID 33961781]; ANTXR1 (BioGRID) [PMID 33961781]; APAF1 (BioGRID) [PMID 33961781]; APLP2 (BioGRID) [PMID 33961781]; ARFGEF3 (BioGRID) [PMID 33961781]; ASIC1 (BioGRID) [PMID 33961781]; ATAD1 (BioGRID) [PMID 33961781]; BMP1 (BioGRID) [PMID 33961781]; BMP8B (BioGRID) [PMID 33961781]; BRAT1 (BioGRID) [PMID 33961781]; CCZ1 (BioGRID) [PMID 33961781]; CCZ1B (BioGRID) [PMID 33961781]; CELSR1 (BioGRID) [PMID 33961781]; CELSR2 (BioGRID) [PMID 33961781]; CERCAM (BioGRID) [PMID 33961781]; CHID1 (BioGRID) [PMID 33961781].
KLK15 interacts with CHRNA5 (BioGRID) [PMID 33961781]; CHST12 (BioGRID) [PMID 33961781]; CLN6 (BioGRID) [PMID 33961781]; CLPTM1 (BioGRID) [PMID 33961781]; CLSTN1 (BioGRID) [PMID 33961781]; CLSTN3 (BioGRID) [PMID 33961781]; COQ8B (BioGRID) [PMID 33961781]; COX11 (BioGRID) [PMID 33961781]; DENND11 (BioGRID) [PMID 33961781]; DHFR (BioGRID) [PMID 33961781]; DNAAF5 (BioGRID) [PMID 33961781]; DSC2 (BioGRID) [PMID 33961781]; DYNLT1 (IntAct/BioGRID) [PMID 32296183]; EDEM2 (BioGRID) [PMID 33961781]; EDEM3 (BioGRID) [PMID 33961781]; ENTPD2 (BioGRID) [PMID 33961781]; ERFE (BioGRID) [PMID 33961781]; EXT2 (BioGRID) [PMID 33961781]; FAM234A (BioGRID) [PMID 33961781]; FANCA (BioGRID) [PMID 33961781]; FKBP8 (BioGRID) [PMID 33961781]; FOXRED2 (BioGRID) [PMID 33961781]; FUT11 (BioGRID) [PMID 33961781]; GALNS (BioGRID) [PMID 33961781]; GLB1L2 (BioGRID) [PMID 33961781].
KLK15 interacts with GLT8D1 (BioGRID) [PMID 33961781]; GUSB (BioGRID) [PMID 33961781]; HOOK2 (IntAct/BioGRID) [PMID 21516116]; HOXD13 (BioGRID) [PMID 26186194]; HS6ST2 (BioGRID) [PMID 33961781]; HYAL2 (BioGRID) [PMID 33961781]; IL17RA (BioGRID) [PMID 33961781]; INTS3 (BioGRID) [PMID 33961781]; ITGB5 (BioGRID) [PMID 33961781]; JAG2 (BioGRID) [PMID 33961781]; JMJD8 (BioGRID) [PMID 33961781]; KDELR2 (BioGRID) [PMID 33961781]; KREMEN2 (BioGRID) [PMID 33961781]; KRTAP10-3 (BioGRID) [PMID 25416956]; LAMB2 (BioGRID) [PMID 33961781]; LDLR (BioGRID) [PMID 33961781]; LOXL2 (BioGRID) [PMID 33961781]; LRP5 (BioGRID) [PMID 33961781]; LRP6 (BioGRID) [PMID 33961781]; MAN2A2 (BioGRID) [PMID 33961781]; MAN2B2 (BioGRID) [PMID 33961781]; MAP2K3 (BioGRID) [PMID 33961781]; MAPRE2 (BioGRID) [PMID 33961781]; MBOAT7 (BioGRID) [PMID 33961781]; MCU (BioGRID) [PMID 33961781].
KLK15 interacts with MELTF (BioGRID) [PMID 33961781]; MISP (BioGRID) [PMID 33961781]; MOCS3 (BioGRID) [PMID 33961781]; MST1R (BioGRID) [PMID 33961781]; MYO19 (BioGRID) [PMID 33961781]; NAAA (BioGRID) [PMID 33961781]; NAGA (BioGRID) [PMID 33961781]; NAGLU (BioGRID) [PMID 33961781]; NOMO1 (BioGRID) [PMID 33961781]; NXPH4 (BioGRID) [PMID 33961781]; OSTC (BioGRID) [PMID 33961781]; OXSR1 (BioGRID) [PMID 33961781]; PAM (BioGRID) [PMID 33961781]; PASK (BioGRID) [PMID 33961781]; PBXIP1 (BioGRID) [PMID 33961781]; PCSK6 (BioGRID) [PMID 33961781]; PEX3 (BioGRID) [PMID 33961781]; PIGK (BioGRID) [PMID 33961781]; PIGT (BioGRID) [PMID 33961781]; PKMYT1 (BioGRID) [PMID 33961781]; PLXNA1 (BioGRID) [PMID 33961781]; POGLUT2 (BioGRID) [PMID 33961781]; POMK (BioGRID) [PMID 33961781]; PON2 (BioGRID) [PMID 33961781]; PPM1F (BioGRID) [PMID 33961781].
KLK15 interacts with PRF1 (BioGRID) [PMID 33961781]; PRSS8 (BioGRID) [PMID 33961781]; RCN2 (BioGRID) [PMID 33961781]; RFXANK (BioGRID) [PMID 33961781]; RHOBTB3 (BioGRID) [PMID 33961781]; RPTOR (BioGRID) [PMID 33961781]; RTL8C (BioGRID) [PMID 33961781]; SCARA3 (BioGRID) [PMID 33961781]; SCPEP1 (BioGRID) [PMID 33961781]; SEC16A (BioGRID) [PMID 26186194]; SEL1L3 (BioGRID) [PMID 33961781]; SELENON (BioGRID) [PMID 33961781]; SEMA6B (BioGRID) [PMID 33961781]; SLC25A20 (IntAct/BioGRID) [PMID 26186194, 28514442]; SLC35F6 (BioGRID) [PMID 33961781]; SLC39A6 (BioGRID) [PMID 33961781]; SLCO1A2 (BioGRID) [PMID 33961781]; SMG7 (IntAct/BioGRID) [PMID 26186194, 28514442, 33961781]; SNX3 (BioGRID) [PMID 33961781]; SPINT1 (BioGRID) [PMID 33961781]; SPNS1 (BioGRID) [PMID 33961781]; ST14 (BioGRID) [PMID 33961781]; STIM1 (BioGRID) [PMID 33961781]; STK39 (BioGRID) [PMID 33961781]; SUMF1 (BioGRID) [PMID 33961781].
KLK15 interacts with SUN1 (BioGRID) [PMID 33961781]; SUN2 (BioGRID) [PMID 33961781]; TAPBP (BioGRID) [PMID 33961781]; THBS1 (BioGRID) [PMID 33961781]; TLE5 (BioGRID) [PMID 33961781]; TM9SF4 (BioGRID) [PMID 33961781]; TMED5 (BioGRID) [PMID 33961781]; TMEM131 (BioGRID) [PMID 33961781]; TMEM132A (BioGRID) [PMID 33961781]; TOR1AIP2 (BioGRID) [PMID 33961781]; TOR3A (BioGRID) [PMID 33961781]; TRIP6 (IntAct/BioGRID) [PMID 25416956]; TTC17 (BioGRID) [PMID 33961781]; TTC27 (BioGRID) [PMID 33961781]; TTI1 (BioGRID) [PMID 33961781]; TUBA1A (BioGRID) [PMID 33961781]; TUBA1C (BioGRID) [PMID 33961781]; TUBA4A (IntAct/BioGRID) [PMID 28514442, 33961781]; TUBB1 (BioGRID) [PMID 33961781]; TUBB8 (BioGRID) [PMID 33961781]; TXNDC11 (BioGRID) [PMID 33961781]; UFL1 (BioGRID) [PMID 33961781]; UGT8 (BioGRID) [PMID 33961781]; UXS1 (BioGRID) [PMID 33961781]; VWDE (BioGRID) [PMID 33961781].
KLK15 interacts with ZNG1A (IntAct/BioGRID) [PMID 26186194, 28514442].